Organism: Homo sapiens
Source: Enrichr library Tabula Sapiens
Set type: marker genes of a cell type
Resource: https://tabula-sapiens-portal.ds.czbiohub.org/

Genes (100):
RPS21 LTF PIGR RPS14 RPL29 RPL15 MT-ND2 MT-CO2 SLPI RPL12 RPL9 RPL21 RPL18 MT-CO1 RPL7A RPS9 RPS18 WFDC2 MT-ND5 KRT19 FTH1 RPL37 RPL30 EEF1A1 CLU
RPL28 RPL14 TMSB10 RPS27 RPS13 BPIFA1 RPS24 RPS19 RPL34 MT-ND4 RPLP1 RPL18A BPIFB1 RPL19 PTMA GAPDH AGR2 DMBT1 XBP1 RPS25 RPS28 AZGP1 MT-CO3 LGALS3 S100A11
LYZ RPL27A RPL13A ZG16B TPT1 RPS15A RPS29 RPL36 CXCL17 S100A9 RPS6 FCGBP LCN2 SERF2 RPS3A RPL6 MT-ND3 RPS16 RPL3 RPS23 S100A6 ANXA1 MT-CYB RPL39 RPS3
JUN CD74 RPLP0 ZFP36L1 MT-ND1 MT-ATP6 RPL8 MUC5B HLA-B RPL23A RPS4X RPL32 RPL35A RPLP2 RPL37A RARRES1 RPS27A RPS8 RPS2 RPS15 RPL41 SCGB3A1 B2M RPL11 RPS11

Gene list: Trachea-serous Cell Of Epithelium Of Trachea
